# 1,4-NAPHTHOQUINONE CTD 00001683

Organism: Homo sapiens
Source: Enrichr library DSigDB
Set type: genes related to a drug: targets, kinase assay hits, perturbation signatures and literature links
Resource: http://tanlab.ucdenver.edu/DSigDB/DSigDBv1.0/

Genes (25):
CASP8, CXCL8, CYP3A5, CYP2C19, CBR1, CCL2, NFE2L2, CYP2C9, CYP1A1, CYP2C18, CYP3A4, AHR, CYP1B1, MAOB, TNF, CYP3A7, CYP2E1, CYP2C8, CYP4A11, TOP2A, CYP2B6, CASP3, CYP2D6, CYP1A2, MAOA
